GO term: reductive iron assimilation
Species: Homo sapiens
Database: Gene Ontology annotations
Description: A process in which iron is solubilized by reduction from Fe3+ to Fe2+ via a cell surface reductase and subsequent transport of the iron across the membrane by iron uptake proteins.
Identifier: GO:0033215
Synonyms: iron assimilation by reduction and transport
Parent terms: is a iron ion import across plasma membrane
Aspect: biological process
Evidence codes: IC inferred by curator

Genes annotated directly (1):
- CYBRD1 (cytochrome b reductase 1): involved in, IC PMID:30272000
